Organism: Gallus gallus
Source: miEAA, miRBase Seed family mature

microRNAs (1):
- gga-miR-182-3p

microRNA set: GGUUCUA
